Pathway: bupivacaine pharmacodynamics pathway
Species: Rattus norvegicus
Database: Rat Genome Database Pathway Ontology annotations
Description: The pathway of bupivacaine-target interaction and of the biochemical or physiological responses to drug. It acts mainly as a voltage-gated sodium channel blocker. Genetic variations can cause differences in the response of the organism to the drug.
Identifier: PW:0002194
Parent terms: is a bupivacaine drug pathway
Evidence codes: ISO sequence orthology

Genes annotated directly: ISO from SMPDB (30):
- Adra1a (adrenoceptor alpha 1A)
- Atp1a1 (ATPase Na+/K+ transporting subunit alpha 1)
- Atp1a2 (ATPase Na+/K+ transporting subunit alpha 2)
- Atp1a3 (ATPase Na+/K+ transporting subunit alpha 3)
- Atp1a4 (ATPase Na+/K+ transporting subunit alpha 4)
- Atp1b1 (ATPase Na+/K+ transporting subunit beta 1)
- Atp1b2 (ATPase Na+/K+ transporting subunit beta 2)
- Atp1b3 (ATPase Na+/K+ transporting subunit beta 3)
- Atp1b4 (ATPase Na+/K+ transporting family member beta 4)
- Cacna1a (calcium voltage-gated channel subunit alpha1 A)
- Cacna2d2 (calcium voltage-gated channel auxiliary subunit alpha2delta 2)
- Cacnb1 (calcium voltage-gated channel auxiliary subunit beta 1)
- Chrna4 (cholinergic receptor nicotinic alpha 4 subunit)
- Chrnb2 (cholinergic receptor nicotinic beta 2 subunit)
- Drd1 (dopamine receptor D1)
- Fxyd2 (FXYD domain-containing ion transport regulator 2)
- Grin1 (glutamate ionotropic receptor NMDA type subunit 1)
- Grin2a (glutamate ionotropic receptor NMDA type subunit 2A)
- Grin3a (glutamate ionotropic receptor NMDA type subunit 3A)
- Htr1a (5-hydroxytryptamine receptor 1A)
- Kcnd2 (potassium voltage-gated channel subfamily D member 2)
- Kcnip2 (potassium voltage-gated channel interacting protein 2)
- Oprm1 (opioid receptor, mu 1)
- Pcsk2 (proprotein convertase subtilisin/kexin type 2)
- Pomc (proopiomelanocortin)
- Scn10a (sodium voltage-gated channel alpha subunit 10)
- Scn1b (sodium voltage-gated channel beta subunit 1)
- Slc6a2 (solute carrier family 6 member 2)
- Slc6a3 (solute carrier family 6 member 3)
- Slc6a4 (solute carrier family 6 member 4)
